RNA Polymerase I Transcription Termination
Homo sapiens, Harmonizome dataset Reactome Pathways 2014

The process in which the synthesis of an RNA molecule by RNA polymerase I using a DNA template is completed. RNAP I termination requires binding of a terminator protein so specific sequences downstream of the transcription unit. (Gene Ontology, GO_0006363)

Link: http://www.reactome.org/PathwayBrowser/#/R-HSA-73863
Set type: pathway

Genes (30):
MNAT1 POLR1B CAVIN1 TAF1B POLR1A POLR1H POLR1D POLR1C POLR2L ERCC2 TBP TAF1C GTF2H2 ERCC3 TAF1D POLR2E POLR2H CCNH POLR2K POLR1G TAF1A UBTF GTF2H4 POLR1F GTF2H3
POLR1E GTF2H1 POLR2F CDK7 TTF1
